Organism: Aspergillus nidulans FGSC A4
Source: Gene Ontology annotations
Aspect: molecular function
Evidence codes: IBA biological aspect of ancestor; IEA electronic annotation; IMP mutant phenotype

Genes annotated directly (2):
- alp1: enables, IMP PMID:10882536; IEA
- sec11: enables, IBA; IEA

Genes annotated directly: enables, IEA (20):
ANIA_02092, ANIA_06399, ANIA_06915, ANIA_03003, ANIA_02903, ANIA_10182, ANIA_02366, prp8, ANIA_00871, dpp5, ANIA_10513, ANIA_01092, ANIA_09372, ANIA_04492, AN1270, rpn8, ANIA_11231, ANIA_10381, csnE, csnF

Genes annotated directly: enables, IBA (6):
- ANIA_03943
- ANIA_01879 (glutamine amidotransferase subunit DUG2)
- AN0122
- ANIA_03459 (metallodipeptidase)
- AN0832
- pepP

Further genes annotated to more specific terms (139):
- admA (ADAM family of metalloprotease ADM-A)
- admB (ADAM family of metalloprotease ADM-B)
- ampp (aminopeptidase P)
- AN0369
- AN10522
- AN10929
- AN3393
- AN4404
- AN5812
- AN7962
- ANIA_00139 (protein ahrA)
- ANIA_00173 (OTU domain-containing protein)
- ANIA_00224 (dipeptidase)
- ANIA_00304 (metalloendopeptidase WSS1)
- ANIA_00747
- ANIA_00750 (uncharacterized protein)
- ANIA_00927 (putative 26S proteasome-associated ubiquitin C-terminal hydrolase)
- ANIA_01104 (mitochondrial-processing protease subunit alpha)
- ANIA_01320 (alpha/beta hydrolase)
- ANIA_01372 (rhomboid protease PCP1)
- ANIA_01426
- ANIA_01573 (pepsin-like aspartic protease)
- ANIA_01582 (M24 family metallopeptidase)
- ANIA_01638 (M1 family metallopeptidase)
- ANIA_01700 (proteasome regulatory particle base subunit RPN2)
- ANIA_01780 (aminopeptidase)
- ANIA_01850 (metalloendopeptidase)
- ANIA_02072 (putative ubiquitin C-terminal hydrolase)
- ANIA_02157 (aspartyl protease pepAa)
- ANIA_02194
- ANIA_02267 (ubiquitin C-terminal hydrolase family protein)
- ANIA_02503 (caspase family protein)
- ANIA_02507 (ubiquitin carboxyl-terminal hydrolase)
- ANIA_02689 (SUMO protease ULP1)
- ANIA_02972 (uncharacterized protein)
- ANIA_03020 (uncharacterized protein)
- ANIA_03091 (M13 family metallopeptidase)
- ANIA_03149 (putative mitochondrial inner membrane protease subunit Imp2)
- ANIA_03321 (uncharacterized protein)
- ANIA_03377
- ANIA_03407
- ANIA_03449 (ubiquitin-specific protease OTU1)
- ANIA_03453 (ubiquitin C-terminal hydrolase 37)
- ANIA_03711 (putative ubiquitin C-terminal hydrolase Ubp8)
- ANIA_03882 (caspase family protein)
- ANIA_03918 (uncharacterized protein)
- ANIA_03959 (uncharacterized protein)
- ANIA_04018 (M28 family metallopeptidase)
- ANIA_04282 (M1 family metallopeptidase)
- ANIA_04286 (uncharacterized protein)
- ANIA_04422 (protein pepAd)
- ANIA_04458 (mRNA splicing protein SAD1)
- ANIA_04557 (ATP-dependent metallopeptidase FtsH/Yme1/Tma family protein)
- ANIA_04784 (OTU family ubiquitin thioesterase)
- ANIA_04925 (M28 family metallopeptidase)
- ANIA_05101 (zinc metalloprotease)
- ANIA_05186 (mRNA-binding ubiquitin-specific protease UBP3)
- ANIA_05199 (methionine aminopeptidase MAP1)
- ANIA_05432 (alpha/beta hydrolase)
- ANIA_05466 (uncharacterized protein)
- ANIA_05588 (i-AAA protease YME1)
- ANIA_05638 (deubiquitinase OTU2)
- ANIA_06164 (putative ubiquitin C-terminal hydrolase)
- ANIA_06354 (putative ubiquitin-specific protease UBP12)
- ANIA_06426 (zinc metalloprotease)
- ANIA_06448 (protein pkbA)
- ANIA_06462 (M20 family metallopeptidase)
- ANIA_06487 (pepsin-like aspartic protease)
- ANIA_06528 (CAAX prenyl protease)
- ANIA_06640 (M20 family metallopeptidase)
- ANIA_06641 (uncharacterized protein)
- ANIA_06661 (uncharacterized protein)
- ANIA_06686 (uncharacterized protein)
- ANIA_06743 (uncharacterized protein)
- ANIA_06841 (putative mitochondrial inner membrane protease subunit 1)
- ANIA_06913 (ubiquitin-specific protease UBP1)
- ANIA_07047 (protein-degrading AAA family ATPase MSP1)
- ANIA_07121 (M14 family metallopeptidase)
- ANIA_07159
- ANIA_07201
- ANIA_07231 (putative extracelular serine carboxypeptidase)
- ANIA_07422 (ubiquitin-specific protease UBP14)
- ANIA_07491 (ubiquitin carboxyl-terminal hydrolase)
- ANIA_07515
- ANIA_07637 (uncharacterized protein)
- ANIA_07789 (CocE/NonD family hydrolase)
- ANIA_08044 (a-pheromone processing metallopeptidase Ste23)
- ANIA_08067 (uncharacterized protein)
- ANIA_08074 (putative MATH and UCH domain protein)
- ANIA_08102 (aspartyl protease pepAc)
- ANIA_08132 (uncharacterized protein)
- ANIA_08192 (SUMO protease ULP2)
- ANIA_08312 (putative metalloproteinase)
- ANIA_08315 (uncharacterized protein)
- ANIA_08445 (M28 family metallopeptidase)
- ANIA_08476 (uncharacterized protein)
- ANIA_09003 (uncharacterized protein)
- ANIA_09122 (uncharacterized protein)
- ANIA_09200 (uncharacterized protein)
- ANIA_10030
- ANIA_10198 (oligopeptidase family protein)
- ANIA_10351 (M18 family aminopeptidase)
- ANIA_10444 (gamma-glutamyltransferase)
- ANIA_10456 (Ulp1 protease family protein)
- ANIA_10540 (dipeptidyl-peptidase III)
- ANIA_10673 (putative nuclear serine protease HtrA2/Nma111)
- ANIA_10722 (ubiquitin-specific protease UBP2)
- ANIA_10900
- ANIA_10986 (M20 family metallopeptidase)
- ANIA_11070 (M18 family aminopeptidase)
- ANIA_11102 (ubiquitin-specific protease UBP6)
- ANIA_11218 (uncharacterized protein)
- ANIA_11632 (uncharacterized protein)
- aspnd1
- atg4
- atp23
- bimB
- casA
- cp1 (putative carboxypeptidase S1)
- cps1 (Gly-Xaa carboxypeptidase)
- cpyA
- creB (protein creB)
- cym1 (pitrilysin family metalloprotease cym1)
- dapB (protein ste13)
- ddi1
- dpp4
- fpaI (putative methionine aminopeptidase, type I)
- kex1
- kexB (kexin KEX2)
- lap1 (putative aminopeptidase lap1)
- palB
- pim1
- pre2 (proteasome core particle subunit beta 5)
- pre3 (proteasome core particle subunit beta 1)
- prtB
- pup1 (proteasome core particle subunit beta 2)
- rbd2 (rhomboid protease family protein RBD2)
- sxa2 (putative pheromone processing carboxypeptidase (Sxa2))
- ubp16

GO term: peptidase activity
Catalysis of the hydrolysis of a peptide bond. A peptide bond is a covalent bond formed when the carbon atom from the carboxyl group of one amino acid shares electrons with the nitrogen atom from the amino group of a second amino acid.
Identifier: GO:0008233
Synonyms: hydrolase, acting on peptide bonds; peptide hydrolase activity; protease activity
Parent terms: is a hydrolase activity; is a catalytic activity, acting on a protein
Child terms with annotated genes: endopeptidase activity (66); ATP-dependent peptidase activity (6); cysteine-type peptidase activity (40); serine-type peptidase activity (36); metallopeptidase activity (54); exopeptidase activity (49); omega peptidase activity (4); ubiquitin-like protein peptidase activity (35); aspartic-type peptidase activity (12); threonine-type peptidase activity (6)
